Organism: Homo sapiens
Source: ChEA3, ENCODE ChIP-seq library
Content: genes bound by the factor in one ENCODE ChIP-seq experiment

Putative targets (1172):
NLN, TNNC1, TMEM131, SNURF, SHC1, HBP1, TRAPPC5, FBLN5, ALG8, SPIN1, TPM3, HMG20A, CDC42EP1, ACAP3, RSU1, SETD5, MDH1, DUSP16, MCU, ATG7, STAT3, MIR1908, ABCG1, GCHFR, CHAC1,
H2BC21, DPP9, GBP1, DDIT4, GRHL2, FAM50B, CHMP1B, SPC24, SLC16A5, SYNGR1, BDP1, RUVBL1, ALG10B, ZNFX1, MIR933, EAF2, SH2B2, WASL, FMO4, BACH2, SCLT1, MARF1, ARHGEF17, SBF2, ISL2,
RNASE7, GBE1, KANK4, DLX1, EIF2S3, FBXO48, MAB21L3, PRLR, DCTN6, PHPT1, CEP20, ELP3, TRMT10B, IMPDH2, VAX2, AKTIP, PIK3R3, PROKR2, EXT1, CNOT12, SRBD1, UNC93A, MIR591, HNRNPA3, ZNF595,
MIR554, PHC3, TIGD2, DDX52, TRIM7, TOMM5, MREG, STK3, KLHL15, MIR130B, HES4, MAT1A, GPR153, CCDC82, FFAR4, BLOC1S1, GSDMC, MIR3936, HMBS, SMG8, ZNF429, COTL1, SGPP1, FAS-AS1, CDADC1,
TDRD10, RAB33B, CCL20, EBPL, CTSC, AKAP5, CAPS2, MIF4GD, SLC25A12, ARMC12, CASP9, EIF4A1, HMGCLL1, NUP35, TBCCD1, TAL1, MEST, AARS1, HSPA9, CIB4, ATF6, SLF2, MAP3K8, SLC9A1, FDXR,
MON1B, RASAL1, PTPN11, PNN, ADAMTS5, GPM6B, NEDD4L, SEC22C, PRICKLE1, TXNDC9, HNRNPU, DCUN1D5, SLC23A1, LINC00467, HNRNPUL2-BSCL2, PHGDH, MBNL2, LINC00239, EEF1A1, FBXW11, NFE2L2, BUD31, LARS2, TMEM9, CXCL1,
SARS1, MEIS1, NSUN4, CCSER1, SELENBP1, LIN37, PARD6B, ANLN, FBXL18, GYPC, SEPHS2, KLHL12, RALGAPA2, NDUFS4, TAF1D, TAS2R14, TSNAXIP1, LMBR1L, ADAM9, STK38L, RIN3, GPATCH11, USP36, PMM1, TTC9C,
MALAT1, ELANE, LRIF1, CTSD, TXLNG, SENP7, RSL24D1, OSMR, PELI1, CLCF1, PLEKHG2, PPP1R42, PCBP1-AS1, KCNK1, SULT2B1, GBP5, PSAT1, PITX1, HNRNPF, OGDH, SLC11A2, RPS6KA1, FNBP1L, TMEM184C, CTDP1,
KCNK15, CAST, POTEA, SLTM, ATF1, SH2D3A, HMGB2, SMARCAD1, ACTL7A, MIR4698, H2AZ1, ATP5IF1, CCNK, MIR4478, TMEM168, STK40, SNORA84, EMX2, CYP27B1, PHLDB1, AP2A1, TTC14, WDPCP, HDGF, NFKBIA,
ANXA1, FOLR3, BLOC1S3, CCDC18, RPIA, CCDC9, DEGS1, SLC17A5, SMAD7, NCOA7, SMAD1, CHAF1A, PGAP2, DXO, HSD17B11, TPRA1, BRD4, CAMK2G, SPR, HSPA8, UBAC2, HNRNPUL2, SLPI, CENPU, RC3H2,
LZTFL1, PLD1, UBALD2, EPS8L2, FBXO31, RNU4ATAC, MAP2K3, COA5, HPGDS, PLXNB1, SETD7, SNX27, GHITM, ALOXE3, MIR759, TTC21B, XPOT, CUL2, RNF7, CISD1, MIR548D1, GADD45B, TUT4, WBP2, PATL1,
SLC34A2, SERPINB13, ADGRG1, TMEM14B, ADH5, MIR4505, RPL24, PALMD, CRPPA, MATCAP2, LMO4, PTPRG, HSPA5, NDE1, MIR30A, SEC24A, NSMCE2, LCN2, NRDC, IARS1, MAL2, SUMF2, SUMO2, ADAMTS15, TM2D2,
PRR23C, RPA3, NUDT3, RNF39, COPS5, SNORD68, HDAC11, ATXN1, ENO1, HDAC5, UBE2F, ARID2, FUT3, RASSF8, MAP3K12, YTHDC1, PDCD4, MDP1, ZBTB44, MIR200C, MED20, BAZ2B, RARA, IRF2, KIF1B,
TRAPPC6A, TXNDC12, ARHGEF12, ATF7IP, MRPS30, ALG13, RHOQ, PHIP, SNORD104, PRR5-ARHGAP8, TPD52L2, STAU2, STEAP4, PSMB4, SGPP2, ZNF804A, ITPR3, UBE2F-SCLY, MT1B, ST3GAL1, MIR3651, SLC41A3, CKS1B, MT1F, TCF12,
LYN, HOXA5, KCTD2, MLH1, TSEN15, PTP4A1, RUVBL2, RHOBTB2, SH3GL1, COL12A1, ANKRD1, SCEL, DTX4, ZBED3, DDX42, PPARD, CCDC90B, UBR4, HIPK3, SLC25A29, CSTF1, WHAMM, LONRF3, TDRG1, NUMB,
PDLIM1, PRRG4, RABEPK, HERPUD2, SNORD58C, GMEB2, UBN2, H2BC4, SEPTIN3, CHD2, ZRANB3, OCEL1, OR13C2, SOCS2, POLI, PYCR1, PLA2G4B, FN1, CIRBP, TINAGL1, RRAGB, ULBP1, H3-4, JRKL, COQ5,
CCNG2, PHB2, WDR7, NIM1K, SYNCRIP, CENPH, ZNF641, SSX5, SOX17, FAM167A, LIG4, SNX21, PTGS2, ACOX2, SLC38A2, MPG, MEF2B, METTL14, ETFDH, SERPINF1, HOXD11, EMG1, ACTB, EIF1, IWS1,
UBC, MIR3191, NUSAP1, YPEL5, GPX4, PSMB5, ZMAT2, MLLT11, SEC16A, MIR602, H2BC11, MIR3926-2, PUSL1, CALCB, ENO1-AS1, ETF1, ASCL2, GGNBP2, FBXO27, MBD4, ALG10, CTR9, KLF5, MLXIPL, ACTA2,
ADK, CHEK1, GLS2, SEC62, FANCE, ATP5MC2, ASNS, RPRD1A, GOT1, FST, SECISBP2, CDC123, QTRT2, MIR4513, CABLES2, HAS2, PTENP1, CCDC191, RNU11, CFAP74, SNORA70F, CYB5A, ESCO1, EEF1AKMT1, S100A14,
FSTL1, ABCD3, SLC25A28, RCBTB2, ALDH18A1, FBXO16, ABLIM2, DDX59, YBX3, ZNF436, SSBP1, GYS1, SNORA50C, GADD45A, JDP2, PCF11, PCBP2, ZNF718, KCNJ1, SLC20A2, XRCC5, TFAP4, HMGN4, MIR3926-1, COX18,
LONP1, COQ7, BTF3L4, GPX8, ZNF280A, CXCL14, ZNF750, CLDN12, RAD23B, FBN2, MED28, SLC35A5, MORN4, NAALADL2, RPL13A, ORC1, EIF4EBP2, TLCD4-RWDD3, TAMALIN, TTC39B, MIR3928, ANP32B, SQOR, ATP2C1, EXOSC8,
FNTA, STAT6, FBXO32, RASGEF1B, ABHD5, GPR62, CALD1, CBX4, TMEM205, EIF5B, DMAC2, CLCN4, KIF21A, DIRAS3, KLHDC7A, PER1, ZFAS1, DLEU1, BSN, CP, PRCP, LMNB1, DUSP6, FTL, PLPP6,
TRAPPC11, ACLY, ASS1, SFR1, CEP162, SHC3, IL1RAP, BMF, ERCC5, TMBIM4, APBA3, TREM1, LRFN3, RANBP10, CBY1, ACTRT3, RPS3A, RPL19, ZHX2, CIPC, ZBTB25, GSE1, HPSE, PBX1, EPM2AIP1,
SHMT2, CATSPERD, MYO10, RAB20, USP54, LINC00548, TSPAN33, MIS18BP1, LTBR, TMEM14C, GARS1, ZNF706, ABT1, LYRM1, FADD, MORF4L2, SLC7A5, FNTB, SUGP2, PPP6R1, SNORA21, TOR1AIP2, ASB13, S100PBP, LCMT1,
GIN1, SREBF1, BLTP3A, MMP19, ACOT13, YARS1, RBM39, WWTR1-AS1, RNF149, GOLT1A, SEMA4C, ALDH3B1, RRBP1, PPIF, MIF, MON1A, BMAL2, PLIN4, TBC1D13, MC3R, TRMT44, CAMK2N2, MIR4757, CYTH3, RWDD4,
FRAS1, OSGIN2, ZBTB10, GPT2, SNORD1C, UGP2, MIB1, COQ10B, DHRS12, TRIM33, IPMK, CILP, ASCC3, ESPN, FAM177A1, PARD6A, NXT2, ZNF341, SETD4, PDAP1, TSFM, B4GALT1, SNORA14A, MIR4253, PANK1,
RNF114, RIOK3, NUAK2, ALPK1, CPZ, ROCK2, ZNF460, BORCS8, CARS1, TENT5B, GM2A, B3GAT3, PARP8, KNDC1, WDR11, FAS, ERI1, ALG3, DUSP1, MIR1539, LUC7L2, TARS1, ASAH1, DDIT3, CREG1,
ARID5B, POLDIP3, ZMAT1, RPS24, UBAP1, CFLAR, HNRNPC, AP3M1, AGTRAP, RPRD2, BMS1, RHBDD1, SNW1, NOS1AP, PNPLA2, APOLD1, NUP98, KLF10, NKTR, PWWP2A, SEC11A, PUS10, KRT6A, ANXA3, MOB2,
ABHD13, MINDY4, FYTTD1, DENND11, DYNC2H1, OAZ1, TDP2, CHMP2A, H2AC21, CTCF, ISG20, ALG1L1P, AGXT, H2AC11, GBP1P1, ARHGAP24, WBP4, CITED1, PELO, BORCS8-MEF2B, OIP5, DLEU2, CDC40, SMPDL3B, NEK7,
UBE2I, FHIP1A, TSPAN31, WDR74, CUEDC1, STC2, FAM20C, APLF, ESRRA, EGOT, SAMM50, DRAM1, NFX1, HSPB1, DENND1B, SLC7A1, RAD54L, LDLR, CXADR, ZNF766, LINC00184, KRT23, COMMD9, GOLGA5, SACK1A,
GPAT3, PLRG1, CBS, CLOCK, LINC00921, CSPP1, MUC2, POLD3, ST6GALNAC1, G0S2, XRN2, HNRNPH1, CARD9, MTO1, PARP1, PPP3CA, COX20, AGK, WNT7A, RGL3, PCBP1, VAMP1, AURKA, ASNSD1, PNPT1,
TCF3, POLR3E, ERVMER34-1, CIB1, LIPC, MIR626, NADK2, AP1AR, AFF1, FEZF1, DBI, TNC, SMAD6, GGCT, TRPM7, SFTPD, ST3GAL6, IL6R, RBM47, STT3B, RDH11, SRI, RABIF, MIR4289, ATP2B4,
SLC38A1, MAD2L1BP, PTP4A2, UXS1, KIF18B, TOPORS, LCP2, SLC43A2, RAP2C, SKIC8, OTUD5, CEBPB, ENC1, NUDT5, ZNF221, CCNA2, MIR181A2HG, KNL1, PRR15, RYR2, NAB2, ARPC1B, CLIC4, KDM7A, SLC7A11,
TNFRSF1A, VWC2L, HSBP1L1, DRC8, JUNB, CLPB, SLC40A1, P2RY8, RBM45, NFIL3, PLTP, VPS45, BCL6, G3BP1, INHBE, WFDC2, PLEKHF2, DDX6, MRC2, VBP1, ZNF404, SLC1A3, HELZ2, ATP5PD, RPL23,
ANKRD22, MED30, E4F1, TBL1X, PLEKHG7, GMCL1, CITED2, NMRAL2P, BHLHE41, PEX16, RCC2, RPL13, CLDN16, SUCLG1, GSK3A, DUSP23, CYBRD1, BST2, HERPUD1, PAK4, PGM1, MIR4262, FMN1, ZNF268, USP43,
PDS5A, CHMP4C, SHE, TPT1, ECE2, TM4SF4, SIN3A, GTPBP2, PIP4P1, ARMC6, PPFIBP1, INTU, CAT, ALCAM, HEATR5B, ANKRD13D, KDM6A, E2F2, ZNF577, UNC50, SHTN1, RBPJ, ZNF14, CNTN1, TSSC4,
SLC15A2, PIP5K1A, PAFAH2, KIF20B, RUBCN, CACNG4, TMEM114, GABARAPL1, TRIB1, NDRG1, VPS50, PRR13, DPY30, RNF185, ZBTB7A, GABARAPL2, P4HB, ACOX3, RPL26, BHLHE40, SNORA67, PNP, KCNJ5, ADAM28, RGMB,
UBAC2-AS1, LYPLAL1, NISCH, IFT122, CDC42BPA, POC1A, CCDC159, PFN1, CAPS, ETV6, MAP1LC3B, JUP, NDUFS7, MRPS24, IQCB1, KLHL24, FADS1, ARNT, POLQ, WASF1, ZCCHC8, PLEKHH3, TIMM13, NLGN1, IRF2BP1,
ING4, MAPK14, OLFM2, KRT80, NQO2, ZNHIT2, CLGN, PEAK1, KRTAP2-2, DNAJB11, SCARNA27, DNAJC16, WASHC5, SLC35D1, ATF2, POLG, AEBP1, APBB2, SSH3, CEMIP, PRMT5, SUPT7L, IER3, CASP4, ABHD11,
RAB3IP, ACD, H2AC6, ABCF2, PCDHGB4, TEX14, HMOX1, ANXA9, SNORA48, EID1, SEC23A, RORC, PABPC4L, SPRY4, RBM7, LOXL4, ALDH1L2, ECPAS, MYNN, NBR2, MRPS15, GPR85, C1RL, FAM234B, SKA1,
EPB41, MTHFD1L, AFAP1L1, ZNF571, TMED5, SLC35A1, MIRLET7BHG, PEX13, MBD6, KMT5A, CDC42SE1, CTDSP1, CORO2B, HNRNPA1L2, CTDSP2, RBPMS, TRABD, ZNF767P, STYK1, PAF1, BEST1, HTR7, IDH1, ARIH2, DDX19B,
RASSF9, CCDC47, CHST10, PDSS1, HGSNAT, RNF113A, SCGB2A1, PRPF38A, MRPL54, XRN1, DHPS, RPS11, RANGAP1, SEL1L3, NCEH1, CD248, BCL9, CDCP2, HIVEP2, BYSL, LONRF1, ABCC3, KLF6, MIR4521, HAS2-AS1,
RNU12, DLX4, CDC7, COX8A, MARS1, PIK3C2A, TNRC6B, SPI1, LRATD2, NEK6, MIR2110, MIR3193, RGS10, RDX, AFG2B, LRP1B, CCNL1, ABHD6, ZC3H12C, MAEL, ANKRD11, MIR1471, IGFLR1, DDRGK1, SLC27A4,
TMEM192, COL8A1, PGC, MED29, LGALSL, DAGLB, PDLIM7, TARBP2, TMPRSS4, ARL15, SH3RF1, MIR141, PPL, SLC9B1, H2AC20, TNRC18, IER5L, LSM14A, SEH1L, SLC4A1AP, SESN2, RAB5B, PPP1R15B, MKNK2, ZBTB24,
C1RL-AS1, SLC2A4RG, H2AZ2, PPIG, GRB10, DCUN1D3, B3GLCT, RPL13AP5, ITGA1, ODF2, R3HDM1, SETD3, BRCA1, ADIPOR1, TRUB1, ENTPD4, RIGI, DDX27, SPRED1, MIR3190, TRPM6, NPSR1-AS1, SULT1E1, AATF, TRPM2,
ANKRD10, ZFAND3, DTWD1, NR1H2, UBB, ZNF711, MIR301B, MRPL3, EIF2S2, CHCHD5, STRIP1, MNT, USP1, LPAR2, ALG5, EIF4EBP1, CAMK2D, HACD1, MYL6, NARS1, NDUFA1, ATG3, ZNF22, SYNPO2, CD68,
SDHAF3, IGFN1, LGR5, SERPINB8, CHST15, TIMM44, OLMALINC, PSMB3, AP3B2, CEP70, CDC42SE2, MIR484, BSN-DT, GLIS3, ATL3, NFIA, PTPN12, FNBP4, PGK1, ZCCHC3, MIR345, FBP2

Experiment (factor, cell type, genome): CEBPB ECC1 HG19
